protein localization to phagocytic vesicle
Gallus gallus, Gene Ontology annotations

A process in which a protein is transported to, or maintained in, a location within a phagocytic vesicle.

Identifier: GO:1905161
Synonyms: protein localisation in phagocytic vesicle; protein localisation to phagocytic vesicle; protein localisation to phagosome; protein localization in phagocytic vesicle; protein recruitment to phagosome
Parent terms: is a protein localization to organelle
Aspect: biological process
Evidence codes: IEA electronic annotation

Genes annotated directly (1):
- TAX1BP1 (Tax1 binding protein 1): involved in, IEA
